ceh-37 (Homeobox domain-containing protein;Homeobox protein ceh-37)
Caenorhabditis elegans, ChIP-Atlas target genes

Method: ChIP-seq peaks within 1 kb of the transcription start site, averaged over public experiments; at most 1,000 genes are listed

Genes ranked by mean peak score (463):
Y80D4G.2, C26H9A.3, K08D8.6, K08D8.1, Y62E10A.3, clec-9, trf-2, Y57G11C.8, fbxa-75, sre-47, clc-23, Y1A5A.1, C36E8.6, Y51B9A.5, elk-2, Y23H5B.3, ZK1053.2, Y8A9A.2, asp-19, rpl-3, C53C11.4, K08F11.1, Y41E3.13, rpa-2, hsp-60,
Y22D7AL.10, egg-5, ZK1248.17, H41C03.3, vps-39, rgs-8.2, Y47H10A.4, rpl-35, mog-4, cct-8, Y55F3AR.2, T27A8.7, tasp-1, rnf-113, K01G5.10, fbxa-221, W09C5.12, age-1, rpl-18A, cyc-2.1, Y17G9B.5, pck-2, F16G10.6, fbxb-58, cnk-1,
eel-1, sec-61.G, F32D8.7, F32D8.13, Y106G6E.8, ins-39, set-21, rpl-7A, cox-5A, eelo-2, ztf-7, lig-4, akap-17A, clk-2, C07H6.2, tag-340, nhl-2, wbp-4, F56G4.6, epg-9, Y53F4B.26, cmtr-1, sco-1, C01F1.6, rml-4,
nlp-4, F59C6.18, mig-5, cct-1, cdc-48.1, C06A1.6, set-16, drr-2, lin-9, wrt-5, pcn-1, spd-5, npp-6, gpap-1, scpr-1, cpt-3, fust-1, crt-1, Y105C5A.1, ins-13, rpl-15, K11H12.8, K11H12.1, clec-223, tim-1,
Y75B8A.23, pcyt-2.1, ints-8, snr-4, sqd-1, eif-3.C, gmps-1, cap-2, rpl-12, lin-54, hsp-3, C15H9.5, hat-1, M03C11.3, ttc-7, ddp-1, tos-1, hsp-90, C47E8.4, C47E8.11, his-37, C50F4.6, T24D8.6, F07H5.13, nra-2,
lin-53, rps-3A, ifet-1, dnj-13, F54D5.9, pinn-1, syx-5, F55A11.1, wip-1, larp-1, cbp-1, lrpr-1, Y65A5A.2, egl-30, dnj-9, C53H9.4, lam-1, W03F8.4, hsp-1, clec-196, haf-3, F57A10.2, serp-1.1, eef-2, clsp-1,
T07F10.3, rps-19, hsr-9, puf-9, atat-2, mif-4, ipla-6, wwp-1, icd-2, Y94H6A.3, R11.4, cpt-2, C08F8.9, tba-2, C47B2.2, fbxl-2, eif-3.B, cyn-10, mdt-8, Y62F5A.12, F44E7.4, unc-85, pqn-51, K11D12.14, ntl-11,
iff-2, F54C9.14, mcrs-1, atp-1, F52G2.3, dbt-1, rsl-24D1, srpa-68, srh-16, epn-1, rps-23, dpm-3, hst-2, ska-3, rps-12, C34C12.8, vps-22, C27F2.9, ftt-2, smu-1, dnsn-1, C24H12.4, ndk-1, cert-1, abcf-2,
T27E9.2, mai-2, F09E5.8, B0546.4, atx-2, ecps-1, hpr-17, F32A11.1, B0205.9, mrpl-28, rpl-11.2, vps-32.1, icd-1, C56C10.7, mdt-19, apb-1, Y105C5A.1272, Y105C5A.1268, C49A9.10, fbxa-83, tomm-20, sec-24.1, btf-1, nhr-141, pafo-1,
C55A6.7, C55A6.11, cav-2, micu-3, rps-15, F36A2.9, hex-3, fbxb-85, tmie-1, oac-12, fdx-2, Y73F8A.26, F48A11.4, nrde-2, atad-3, F44E5.4, mdt-26, ift-43, hrpu-2, fut-3, sri-5, rsr-1, vps-51, lin-35, brc-1,
bet-2, mrt-2, nhr-47, dnj-19, Y18D10A.4, cpz-1, F55C5.17, W02H5.2, W02H5.19, W02H5.11, tmem-107, rps-26, rpb-11, W01G7.4, tag-124, E02H1.1, spk-1, rheb-1, B0464.9, spe-15, sws-1, mrps-35, Y56A3A.7, frm-5.2, irld-1,
pde-12, F08G2.5, tre-1, nasp-2, dad-1, C50B6.3, mec-6, tra-3, srh-246, dld-1, nspg-9, Y73F4A.1, ruvb-1, phip-1, cids-2, F25H9.7, ppcd-1, rps-24, lgg-1, W02D3.4, W02D3.13, dhhc-4, ZK757.1, M02F4.2, eif-2Bgamma,
wve-1, R06C1.4, pdhk-2, mev-1, ced-9, T07C4.12, pkhm-2, W04C9.4, vig-1, Y54G11A.2, F26G1.1, zip-4, nol-58, pcrg-1, E04F6.6, col-63, T08G5.3, Y73B6BL.29, tag-65, smr-1, ccz-1, wapl-1, htz-1, K07C5.3, K07C5.13,
ima-2, agt-2, F09E5.3, wdr-46, gly-5, fld-1, dnj-29, ndua-2, F13A7.14, mrpl-12, Y39A1A.22, Y39A1A.21, Y39A1A.20, gpa-1, metl-1, ngat-1, lron-10, hpr-9, C14A11.9, pas-5, imp-2, enpl-1, F02C12.3, myrf-1, thoc-5,
rps-28, Y41D4B.4, nduf-2.2, epg-7, dlc-1, pole-3, rde-2, prp-19, pfd-6, pak-2, npp-8, emb-1, K11D2.4, K10D2.5, C45B11.9, C45B11.8, C53B4.3, supr-1, dnj-28, usp-4, rfc-4, mrpl-55, eef-1A.1, set-4, glel-1,
pifk-1A, pph-5, mekk-3, trap-3, sec-61.B, dpy-23, pdi-6, mrps-21, jmjd-1.2, intk-1, F29B9.11, sec-15, rocf-1, pqn-71, Y57G11C.22, phm-2, C28G1.2, C01C4.3, cpf-2, drap-1, ubc-6, klp-6, hmg-6, cest-5.1, bmy-1,
bag-1, aka-1, F09E5.11, C45G9.2, C45G9.11, C01B10.9, rpl-22, ify-1, din-1, szy-20, C18E9.5, swsn-6, perm-3, ech-5, Y105C5A.10, F56B3.11, npp-18, kel-3, simr-1, gcy-33, fbxa-90, efl-1, T27A1.1, cpr-9, C06A5.3,
malt-1, hsp-12.3, ceh-38, F38E11.9, sar-1, rps-20, ppm-1.A, klp-18, ekl-4, cogc-2, eas-1, cul-4, algn-5, Y45G5AM.9, mek-5, Y53F4B.7, C37A2.8, rps-4, cfim-2, Y43B11AR.3, let-526, kin-29, vps-4, C32D5.8, W07G1.1,
C01G10.9, C01G10.10, pro-1, rbm-7, pot-3, ahcy-1, C33A12.4, C33A12.3, tub-2, Y71G12A.5, kin-14, cebp-1, scpl-3
